DNA-templated DNA replication
Homo sapiens, Gene Ontology annotations

A DNA replication process that uses parental DNA as a template for the DNA-dependent DNA polymerases that synthesize the new strands.

Identifier: GO:0006261
Synonyms: DNA-dependent DNA replication
Parent terms: is a DNA replication
Child terms with annotated genes: mitochondrial DNA replication (11); DNA replication, synthesis of primer (6); DNA replication initiation (27); DNA strand elongation involved in DNA replication (15); pre-replicative complex assembly (1); cell cycle DNA replication (23); DNA-templated DNA replication maintenance of fidelity (66)
Aspect: biological process
Evidence codes: IBA biological aspect of ancestor; IDA direct assay; IEA electronic annotation; IMP mutant phenotype; NAS non-traceable author statement; TAS traceable author statement

Genes annotated directly (28):
- BAZ1A (bromodomain adjacent to zinc finger domain 1A): involved in, IDA PMID:12434153
- CDK2AP1 (cyclin dependent kinase 2 associated protein 1): involved in, NAS (happens during mitotic S phase) PMID:9506968
- CHRAC1 (chromatin accessibility complex subunit 1): involved in, IBA
- HELB (DNA helicase B): involved in, IBA; IEA
- MCMBP (minichromosome maintenance complex binding protein): involved in, IMP (happens during mitotic S phase) PMID:21196493; IBA
- PNKP (polynucleotide kinase 3'-phosphatase): involved in, NAS PMID:10446192
- POLB (DNA polymerase beta): involved in, TAS PMID:8168825
- POLD1 (DNA polymerase delta 1, catalytic subunit): involved in, IDA PMID:20334433; IBA; IEA
- POLD2 (DNA polymerase delta 2, accessory subunit): involved in, IDA PMID:20334433
- POLD3 (DNA polymerase delta 3, accessory subunit): involved in, IDA PMID:20334433
- POLD4 (DNA polymerase delta 4, accessory subunit): involved in, IDA PMID:20334433; IBA; IEA
- POLE (DNA polymerase epsilon, catalytic subunit): involved in, IDA PMID:33051204; IEA
- POLE2 (DNA polymerase epsilon 2, accessory subunit): involved in, IDA PMID:33051204; IEA; IBA
- POLE3 (DNA polymerase epsilon 3, accessory subunit): involved in, IDA PMID:33051204
- POLE4 (DNA polymerase epsilon 4, accessory subunit): involved in, IDA PMID:33051204; IBA
- POLG (DNA polymerase gamma, catalytic subunit): involved in, IDA PMID:10608893; IDA PMID:15167897; IDA PMID:19837034; IDA PMID:19858216; 4 more
- POLG2 (DNA polymerase gamma 2, accessory subunit): involved in, IDA PMID:10608893; IDA PMID:15167897; IDA PMID:19837034; IDA PMID:19858216; 2 more
- REV3L (REV3 like, DNA directed polymerase zeta catalytic subunit): involved in, TAS PMID:9618506; IEA
- RFC1 (replication factor C subunit 1): involved in, TAS PMID:8248204; IDA PMID:9488738
- RFC2 (replication factor C subunit 2): involved in, IDA PMID:9488738; IBA
- RFC3 (replication factor C subunit 3): involved in, IDA PMID:9488738; IBA
- RFC4 (replication factor C subunit 4): involved in, IDA PMID:9488738; IBA
- RFC5 (replication factor C subunit 5): involved in, IDA PMID:9488738; IBA
- RPA1 (replication protein A1): involved in, TAS PMID:8756712
- TWNK (twinkle mtDNA helicase): involved in, IDA PMID:15167897
- WDHD1 (WD repeat and HMG-box DNA binding protein 1): involved in, IEA; IBA
- WDR18 (WD repeat domain 18): involved in, IBA
- WRNIP1 (WRN helicase interacting protein 1): involved in, IBA

Genes annotated directly: involved in, IEA (17):
ERVK-8, PRIMPOL, ERVK-7, POLA1, NYNRIN, ERVK-25, ERVK-11, A0AAQ5BHU3, ERVK-18, POLQ, HERVK_113, ERVK-6, POLN, ERVK-10, ORC6, ERVK-19, GINS4

Complexes and other annotated entities (3):
- DNA polymerase delta complex: involved in, IDA PMID:20334433
- DNA polymerase epsilon complex: involved in, IDA PMID:33051204
- DNA replication factor C complex, RFC1 variant: involved in, IDA PMID:9488738

Further genes annotated to more specific terms (101):
MCM5 FBH1 SETMAR CUL4B RECQL PRIM1 TIMELESS MCM7 SMARCAL1 PRIM2 ATRX WRN MCM2 OOEP MGME1 RBBP8 CDK9 FEN1 FAM111A DONSON MCM9 PHIP MCM4 CARM1 LIG3
TRAIP ASF1A BRCA1 RNASEH1 ORC5 GEN1 MCM6 GINS1 NBN TIPIN SAMHD1 LIG1 SSBP1 MRE11 PCNA EXO1 CENPS RBX1 RAD50 KHDC3L EME2 PARP1 MCM3 CDC34 DDX11
POLA2 ATAD5 LRWD1 ZRANB3 CDC45 RAD51C EME1 RECQL5 ORC4 TOPBP1 CDC6 RTEL1 XRCC3 NUCKS1 ORC1 UPF1 RPA4 MCM8 FANCM EXD2 GINS3 RFWD3 FAM111B DDB1 RRM1
ZPR1 SLFN11 BARD1 MMS22L HLTF PURA CUL4A ATR BLM ETAA1 BRCA2 MUS81 ORC3 BOD1L1 MCM10 CDT1 NOC3L CENPX RAD51 ORC2 TK1 DNA2 POLRMT RNASEH2A RRM2B
TONSL
